Organism: Mus musculus
Source: Gene Ontology annotations
Aspect: biological process
Evidence codes: IDA direct assay; IEA electronic annotation; ISO sequence orthology

Genes annotated directly (2):
- Aspn (asporin): involved in, IDA PMID:17522060
- Bcor (BCL6 interacting corepressor): involved in, IEA; ISO

GO term: negative regulation of tooth mineralization
Any process that stops, prevents, or reduces the frequency, rate or extent of tooth mineralization, the deposition of calcium salts in tooth structures.
Identifier: GO:0070171
Parent terms: is a negative regulation of biomineral tissue development; is a regulation of tooth mineralization
Regulates: negatively regulates tooth mineralization
